SLC35A4 (Homo sapiens): relations recorded in curated interaction databases

SLC35A4 interacts with BDKRB2 (IntAct/BioGRID) [PMID 28298427]; BIK (IntAct) [PMID 32296183]; COMT (IntAct/BioGRID) [PMID 32296183]; CPLX4 (IntAct/BioGRID) [PMID 32296183]; CREB3L1 (IntAct/BioGRID) [PMID 32296183]; CYB5R3 (IntAct/BioGRID) [PMID 32296183]; EBAG9 (IntAct/BioGRID) [PMID 32296183]; EBP (IntAct) [PMID 32296183]; ELOB (BioGRID) [PMID 31253590]; ERGIC3 (IntAct/BioGRID) [PMID 32296183]; FAM209A (IntAct/BioGRID) [PMID 32296183]; FRMD3 (IntAct/BioGRID) [PMID 32296183]; GGT7 (IntAct/BioGRID) [PMID 32296183]; GJA8 (IntAct/BioGRID) [PMID 32296183]; GPR152 (IntAct/BioGRID) [PMID 32296183]; HERPUD2 (IntAct/BioGRID) [PMID 32296183]; HNRNPL (BioGRID) [PMID 28611215]; IFITM1 (BioGRID) [PMID 34709727]; LMNA (BioGRID) [PMID 24623722]; LRRC46 (BioGRID) [PMID 33961781]; MOV10 (BioGRID) [PMID 22658674]; SCN3B (IntAct/BioGRID) [PMID 32296183]; SLC10A4 (IntAct/BioGRID) [PMID 32296183]; SLC13A4 (IntAct/BioGRID) [PMID 32296183]; SSMEM1 (IntAct) [PMID 32296183].
SLC35A4 interacts with SYT2 (IntAct/BioGRID) [PMID 32296183]; TMEM14B (IntAct/BioGRID) [PMID 32296183]; TMEM154 (IntAct/BioGRID) [PMID 32296183]; TMEM237 (IntAct/BioGRID) [PMID 32296183]; TMEM52B (IntAct/BioGRID) [PMID 32296183]; TRIM25 (BioGRID) [PMID 29117863]; YIPF4 (IntAct/BioGRID) [PMID 32296183].